# NKILA (NF-kappaB interacting lncRNA)

Organism: Homo sapiens
Source: LncTarD

Positively regulated targets (7):
- Clecaspase-3: Retinoblastoma, cell growth(+);apoptosis process(-); PMID 32894536
- MIR21 (microRNA 21): Pneumonia, cell injury(+);NF-kB signaling pathway(+);JNK signaling pathway(+); PMID 32013579
- SP1 (Sp1 transcription factor): Osteoarthritis, ceRNA(miR-145), NF-kB signaling pathway(-);inflammatory response(+);cell proliferation(-);apoptosis process(+); PMID 32016955
- Clecaspase-9: Retinoblastoma, cell growth(+);apoptosis process(-); PMID 32894536
- NLRX1 (NLR family member X1): Brain injury, ceRNA(miR-195), cell proliferation(+);apoptosis process(-);cell injury(-); PMID 33686956
- BAX (BCL2 associated X, apoptosis regulator): Retinoblastoma, cell growth(+);apoptosis process(-); PMID 32894536
- CLDN2 (claudin 2): Sepsis-induced acute kidney injury<U+00A0>, ceRNA(miR-140-5p), cell viability(-);apoptosis process(+);cell autophagy(+);inflammatory response(+); PMID 33932903

Negatively regulated targets (10):
- BCL2 (BCL2 apoptosis regulator): Retinoblastoma, cell growth(-);apoptosis process(+); PMID 32894536
- IL6 (interleukin 6): Breast cancer, cell proliferation(-);cell migration(-);angiogenesis(-); PMID 31862380
- miR-485-5p: Liver cancer, epithelial to mesenchymal transition(+);cell proliferation(+);cell invasion(+); PMID 34512751
- miRNA-21: Cervical squamous cell carcinoma, sponge, cell proliferation(+);apoptosis process(-); PMID 31950510
- NFKBIA (NFKB inhibitor alpha): Esophagus squamous cell carcinoma, phosphorylation, NF-kB signaling pathway(-);cell metastasis(-); Non-small cell lung cancer, cell proliferation(-);cell migration(-);cell invasion(-); Breast cancer, phosphorylation, cell metastasis(-); PMID 29348395, 28412955, 25759022
- NFKBIB (NFKB inhibitor beta): Breast cancer, phosphorylation, cell metastasis(-); PMID 25759022
- RELA (RELA proto-oncogene, NF-kB subunit): Esophagus squamous cell carcinoma, NF-kB signaling pathway(-);cell metastasis(-); PMID 29348395
- SNAI1 (snail family transcriptional repressor 1): Non-small cell lung cancer, cell proliferation(-);cell migration(-);cell invasion(-); PMID 28412955
- VEGFA (vascular endothelial growth factor A): Breast cancer, cell proliferation(-);cell migration(-);angiogenesis(-); PMID 31862380
- XIST (X inactive specific transcript): Retinoblastoma, cell proliferation(-);cell metastasis(-);cell invasion(-); PMID 30995132

Targets reported both ways (2):
- IkBalpha: Mycoplasma pneumoniae pneumonia, interact with protein;phosphorylation, NF-kB signaling pathway(+); Hepatocellular carcinoma, phosphorylation, epithelial to mesenchymal transition(-); PMID 33855076, 32015685
- NFKB1 (nuclear factor kappa B subunit 1): Non-small cell lung cancer, cell proliferation(-);cell migration(-);cell invasion(-); Breast cancer, interact with protein, cell metastasis(-); Melanoma, cell growth(-);tumorigenesis(-); Mycoplasma pneumoniae pneumonia, NF-kB signaling pathway(+); Hepatocellular carcinoma, epithelial to mesenchymal transition(-); PMID 28412955, 25759022, 28123845, 33855076, 32015685
